Organism: Canis lupus familiaris
Source: Gene Ontology annotations
Aspect: biological process
Evidence codes: IEA electronic annotation

Genes annotated directly (1):
- ASCL1 (achaete-scute family bHLH transcription factor 1): involved in, IEA

GO term: noradrenergic neuron fate commitment
The process in which the developmental fate of a cell becomes restricted such that it will develop into a noradrenergic neuron.
Identifier: GO:0003359
Synonyms: norepinephrine secreting neuron fate commitment
Parent terms: is a neuron fate commitment; part of noradrenergic neuron differentiation
